Compounds and their targets, DrugCentral
Organism: Human herpesvirus 8

daunorubicin: ORF 73 (O40947; pAC50 5.63; unclassified)
dipyridamole: ORF 73 (O40947; pAC50 5.05; unclassified)
doxorubicin: ORF 73 (O40947; pAC50 5.84; unclassified)
euflavine: ORF 73 (O40947; pAC50 6.38; unclassified)
topotecan: ORF 73 (O40947; pAC50 5.67; unclassified)
